Organism: Mus musculus
Source: Mouse Genome Informatics, Mammalian Phenotype annotations of single-gene genotypes

Genes whose perturbation gives this phenotype (57):
- Mab21l2 (mab-21-like 2): Mab21l2<tm1Nao>/Mab21l2<tm1Nao> PMID:15385160
- Runx1t1 (RUNX1 translocation partner 1): Runx1t1<tm1Fc>/Runx1t1<tm1Fc> PMID:11463846
- Lrp1 (low density lipoprotein receptor-related protein 1): Lrp1<b2b1554Clo>/Lrp1<b2b1554Clo>
- Calr (calreticulin): Calr<tm1Star>/Calr<tm1Star> PMID:10739657; Calr<tm1Mlk>/Calr<tm1Mlk> PMID:10085286
- Aip (aryl-hydrocarbon receptor-interacting protein): Aip<tm1Bra>/Aip<tm1Bra> PMID:17916558
- Gdf11 (growth differentiation factor 11): Gdf11<tm1Sjl>/Gdf11<tm1Sjl> PMID:18519639
- Chuk (conserved helix-loop-helix ubiquitous kinase): Chuk<tm1Mka>/Chuk<tm1Mka> PMID:10195896; Chuk<tm1Ver>/Chuk<tm1Ver> PMID:10346820
- Cdkn1c (cyclin dependent kinase inhibitor 1C): Cdkn1c<tm1Sje>/Cdkn1c<tm1Sje> PMID:9144284; Cdkn1c<tm1.1(Cdkn1b*)Kei>/Cdkn1c<+> PMID:19276117; Cdkn1c<tm1Kat>/Cdkn1c<+> PMID:19276117
- Slc32a1 (solute carrier family 32 (GABA vesicular transporter), member 1): Slc32a1<tm1Bros>/Slc32a1<tm1Bros> PMID:16701208; Slc32a1<tm1Yyan>/Slc32a1<tm1Yyan> PMID:17418495
- Trip11 (thyroid hormone receptor interactor 11): Trip11<Gt(AJ0490)Wtsi>/Trip11<Gt(AJ0490)Wtsi> PMID:19112494; Trip11<m1Mawa>/Trip11<m1Mawa> PMID:20089971
- Sec24b (SEC24 homolog B, COPII coat complex component): Sec24b<Y613X>/Sec24b<Y613X> PMID:19966784
- Vangl2 (VANGL planar cell polarity 2): Vangl2<Lp>/Vangl2<Lp>
- b2b1625Clo: b2b1625Clo/b2b1625Clo
- Myh10 (myosin, heavy polypeptide 10, non-muscle): Myh10<tm3.1Rsad>/Myh10<tm3.1Rsad> PMID:24825879; Myh10<tm3.1Rsad>/Myh10<+> PMID:24825879
- Marcks (myristoylated alanine rich protein kinase C substrate): Marcks<tm1Pjb>/Marcks<tm1Pjb> PMID:7862670
- Ift27 (intraflagellar transport 27): Ift27<tm1b(EUCOMM)Hmgu>/Ift27<tm1b(EUCOMM)Hmgu> PMID:25446516
- b2b2588Clo: b2b2588Clo/b2b2588Clo
- Fendrr (Foxf1 adjacent non-coding developmental regulatory RNA): Fendrr<tm1Bgh>/Fendrr<tm2Bgh> PMID:23369715
- Arhgap35 (Rho GTPase activating protein 35): Arhgap35<tm1Jset>/Arhgap35<tm1Jset> PMID:11044403
- Psen1 (presenilin 1): Psen1<tm1Bdes>/Psen1<tm1Bdes> PMID:10421573; Psen1<tm1Shs>/Psen1<tm1Shs> PMID:11262239
- Ahdc1 (AT hook, DNA binding motif, containing 1): Ahdc1<em#Oro>/? PMID:35585237
- Slc12a5 (solute carrier family 12, member 5): Slc12a5<tm1Tjj>/Slc12a5<tm1Tjj> PMID:11395011
- hlb550: hlb550/hlb550 PMID:16174781
- Cald1 (caldesmon 1): Cald1<tm1Claw>/Cald1<tm1Claw> PMID:15823561
- m12Bei: m12Bei/m12Bei PMID:23968836
- Pitx2 (paired-like homeodomain transcription factor 2): Pitx2<tm1Jfm>/Pitx2<tm1Jfm> PMID:10499585
- Luzp1 (leucine zipper protein 1): Luzp1<tm1Acch>/Luzp1<tm1Acch> PMID:18801334
- Flna (filamin, alpha): Flna<Dilp2>/Y PMID:16825286
- Efnb1 (ephrin B1): Efnb1<tm1.1Rha>/Efnb1<tm1.1Rha> PMID:12919674
- Gli3 (GLI-Kruppel family member GLI3): Gli3<Xt>/Gli3<Xt> PMID:6049666
- Nat8f5 (N-acetyltransferase 8 (GCN5-related) family member 5): Nat8f5<b2b1702.1Clo>/Nat8f5<b2b1702.1Clo>
- Ndst1 (N-deacetylase/N-sulfotransferase (heparan glucosaminyl) 1): Ndst1<b2b2230Clo>/Ndst1<b2b2230Clo>
- Lpar4 (lysophosphatidic acid receptor 4): Lpar4<tm1Sati>/Y PMID:20713964; Lpar4<tm1Sati>/Lpar4<tm1Sati> PMID:20713964
- Carm1 (coactivator-associated arginine methyltransferase 1): Carm1<m9Bei>/Carm1<m9Bei> PMID:23968836; Carm1<m9Bei>/Carm1<m9Bei> PMID:35736367
- Ptch1 (patched 1): Ptch1<dl>/Ptch1<tm1Zim> PMID:23897749
- Map3k4 (mitogen-activated protein kinase kinase kinase 4): Map3k4<tm1Glj>/Map3k4<tm1Glj> PMID:16199873
- Megf8 (multiple EGF-like-domains 8): Megf8<b2b1702.2Clo>/Megf8<b2b1702.2Clo>; b2b1702Clo/b2b1702Clo
- Ryr1 (ryanodine receptor 1, skeletal muscle): Ryr1<tm1Slh>/Ryr1<tm1Slh> PMID:16284304
- Atxn1l (ataxin 1-like): Atxn1l<tm2.1Hzo>/Atxn1l<tm2.1Hzo> PMID:22014525
- Podxl (podocalyxin-like): Podxl<tm1Kmn>/Podxl<tm1Kmn> PMID:11435469; Podxl<tm1Kmn>/Podxl<+> PMID:11435469
- Nuak1 (NUAK family, SNF1-like kinase, 1): Nuak1<tm1Sia>/Nuak1<tm1Sia> PMID:16715502
- Rock1 (Rho-associated coiled-coil containing protein kinase 1): Rock1<tm1Sna>/Rock1<tm1Sna> PMID:15753128
- Ptk7 (PTK7 protein tyrosine kinase 7): Ptk7<chz>/Ptk7<chz> PMID:20704721; Ptk7<b2b2445Clo>/Ptk7<b2b2445Clo>
- Tmem216 (transmembrane protein 216): Tmem216<em1Cya>/Tmem216<em1Cya> PMID:38261656
- Ift25 (intraflagellar transport 25): Ift25<tm1a(EUCOMM)Wtsi>/Ift25<tm1a(EUCOMM)Wtsi> PMID:22595669; Ift25<tm1b(EUCOMM)Wtsi>/Ift25<tm1b(EUCOMM)Wtsi> PMID:22595669
- Bmp4 (bone morphogenetic protein 4): Bmp4<tm1.1Jlch>/Bmp4<tm2Blh> PMID:16624858
- Specc1l (sperm antigen with calponin homology and coiled-coil domains 1-like): Specc1l<em3Kumc>/Specc1l<em3Kumc> PMID:34302166; Specc1l<em4Kumc>/Specc1l<em4Kumc> PMID:34302166; Specc1l<em4Kumc>/Specc1l<+> PMID:34302166; 1 more
- Lrp2 (low density lipoprotein receptor-related protein 2): Lrp2<b2b1625.2Clo>/Lrp2<b2b1625.2Clo>
- Ift140 (intraflagellar transport 140): Ift140<cauli>/Ift140<cauli> PMID:24009529
- Pcsk5 (proprotein convertase subtilisin/kexin type 5): Pcsk5<vcc>/Pcsk5<vcc> PMID:18519639; Pcsk5<tm2.1Prat>/Pcsk5<vcc> PMID:18519639
- Alx4 (aristaless-like homeobox 4): Alx4<M1Yzcm>/Alx4<M1Yzcm> PMID:23979902
- Sox11 (SRY (sex determining region Y)-box 11): Sox11<tm1Weg>/Sox11<tm1Weg> PMID:15254231; Sox11<tm1.2Vlf>/Sox11<tm1.2Vlf> PMID:20596238
- Mks1 (MKS transition zone complex subunit 1): Mks1<tm1a(EUCOMM)Wtsi>/Mks1<tm1a(EUCOMM)Wtsi> PMID:23454480
- Gldc (glycine decarboxylase): Gldc<b2b2679Clo>/Gldc<b2b2679Clo>
- Rpl38 (ribosomal protein L38): Rpl38<Ts>/Rpl38<+> PMID:465735
- Igf2 (insulin-like growth factor 2): Igf2<tm1Rob>/Igf2<+> PMID:9389646
- Ccp110 (centriolar coiled coil protein 110): Ccp110<tm1.2Asw>/Ccp110<tm1.2Asw> PMID:26965371

Phenotype: omphalocele
protrusion of abdominal viscera at the base of the umbilical cord, with a covering membranous sac of peritoneum-amnion, that is caused by a severe body wall defect
Identifier: MP:0003052
Synonyms: amniocele; exomphalos; exumbilication
Parent terms: is a abnormal abdominal wall morphology
